PMC4330385-supp Gkv024 nar-03005-x-2014-File010.pdf-119-SMAD3 SMAD3
Homo sapiens, Enrichr library Rummagene transcription factors

Study: PMC4330385
Set type: gene sets mined from supplementary tables of open-access papers
Resource: https://rummagene.com/

Genes (24):
- ULK3 (unc-51 like kinase 3)
- TSPAN3 (tetraspanin 3)
- LINGO1 (leucine rich repeat and Ig domain containing 1)
- PEAK1 (pseudopodium enriched atypical kinase 1)
- SMAD3 (SMAD family member 3)
- COMMD4 (COMM domain containing 4)
- SIN3A (SIN3 transcription regulator family member A)
- CCDC33 (coiled-coil domain containing 33)
- KIF23 (kinesin family member 23)
- UBE2Q2 (ubiquitin conjugating enzyme E2 Q2)
- CYP11A1 (cytochrome P450 family 11 subfamily A member 1)
- CPLX3 (complexin 3)
- CALML4 (calmodulin like 4)
- PIAS1 (protein inhibitor of activated STAT 1)
- HIGD2A (HIG1 hypoxia inducible domain family member 2A)
- ANP32CP (acidic nuclear phosphoprotein 32 family member C, pseudogene)
- GRAMD2A (GRAM domain containing 2A)
- HIGD2B (HIG1 hypoxia inducible domain family member 2B)
- FBXO22 (F-box protein 22)
- HCN4 (hyperpolarization activated cyclic nucleotide gated potassium channel 4)
- AAGAB (alpha and gamma adaptin binding protein)
- MAN2C1 (mannosidase alpha class 2C member 1)
- ANP32A (acidic nuclear phosphoprotein 32 family member A)
- TLE3 (TLE family member 3, transcriptional corepressor)
